ZNF257 (zinc finger protein 257)
Homo sapiens, ChEA3 tissue library, lymphatic

Content: genes co-expressed with the factor in samples of this tissue

Co-expressed genes (300):
RP11-74M13.4 TBC1D32 OR4A14P ZNF431 ZNF549 ASTN2 RP11-762H8.2 ASB3 ZNF599 ZNF426 TRPM7 ZNF382 ZNF26 FAM227A SPATA31G1 TPM3P9 ZNF667 LINC03042 TMEM182 TUT4 CEP126 RSPH3 AC007256.5 ANKRD36B FSIP2
PPIL6 TAS2R4 ERCC6 CDKAL1 RFX3 UTS2B CNKSR2 AC004980.9 ASB11 ST8SIA5 ZNF766 FAM228B GVQW1 ZCCHC4 POLR2J2 RP11-287D1.3 CDK5RAP2 SEZ6 ZNF253 TBC1D8B AC010287.1 ZNF136 GON4L RIC3 CCNB3P1
SLC15A1 RP11-203I2.2 MGAT4C MYT1L PSMA6P1 CFAP54 ZNF649 RP11-617J18.1 L1TD1 APOBEC2 LLNLF-187D8.1 TERF1 GUSBP3 RP11-1016B18.1 GRK7 AMER2 RP11-307A17.2 CTD-2206N4.4 LRRC10 RAD51B TFF2 ATF7IP MYO15A SMIM18 MAEL
ATP1B1P1 PIP5KL1 ZNF526 DMTF1 RP11-404F10.6 CCDC187 KPNA5 NIPBL FZD3 POU5F1P4 RP11-393I2.2 NUDT13 NANOGP1 FAAP24 DPYSL5 RIMS2 NUP155 CCP110 ZMYM5 PGM5P2 MMS22L BNIPL ICA1L RP11-2I17.1 ZNF814
IRGM ZNF90P3 DPPA4 KCNH6 CIMIP5 C10orf67 SPATA2P1 GALR1 CTD-2521M24.4 LPO H4C12 GRM6 ZNF273 PCNPP5 MAB21L3 ADAMTSL3 HNRNPA1P15 VWC2 CABP7 AGBL2 CARF CYSLTR1 ZNF713 POLR3DP1 KLF2P4
ZFP42 KCNH1 REPS1 RBFOX3 FANCB MCOLN3 PHB1P5 SDR42E1 CELF4 STK33 MYO18A ZNF836 ZNF70 KSR2 ATF4P3 NRDE2 ADCYAP1 ZNF587 MIPOL1 RP11-486B10.4 AC021106.1 ZNF880 PBOV1 LCTL NUFIP1P1
ZNF451 HSPB9 RP1-296G17.3 ZDBF2 ZBTB8B MC2R SLC67A2 RP13-638C3.6 YWHAZP4 SSXP10 SHISA9 CHCHD2P6 SNRPD2P1 UNC80 MS4A5 TMEM67 CDIN1 GRID2IP SYT14 CTD-3105H18.14 ORC4 CDH7 ZNF322P1 SLC47A2 GTF2IP11
MTCYBP32 DBF4P1 SPDYE7P HSP90AA6P RP11-44F14.1 FEM1A RP11-354K4.1 RP11-234A1.1 STRBP LRTM2 KRABD5 ZNF493 MYO3A ZNF93 TMEM45A RPL7P25 ELAVL3 TAC3 ETFBKMT SINHCAFP2 DUX4L32 CTC-441N14.4 RPS3AP34 CYP2D8P MTATP6P26
CNPY1 BARHL1 CH17-12M21.1 KCNMB3P1 INO80D INSM1 RP11-490K7.4 BRAFP1 ASIC4 TRIM60P19 RP11-79L9.2 EIF4BP2 RP11-65E22.2 VTI1BP4 AVIL SKA2P1 MTCO3P43 NACA2 RPH3A VPS53 THAP12P1 FDPSP2 RP11-697H10.1 CICP9 AL590235.1
RP11-25J3.2 CEP135 NEXMIF AC005477.1 HTR3B USH1G BEST2 MARVELD3 DLX4 SERINC4 MAST1 KCNQ2 RP11-529F4.1 RP6-159A1.2 FUT8 CYP27C1 RP11-249L21.4 RPL18AP15 POLA1 SETD4 SLC9A7P1 MTCO1P21 EZH2P1 HNRNPCP6 HMGB1P46
BCRP7 ESRRG SLC31A1P1 CNNM1 CBLL2 SGO1P1 AC092568.1 SLITRK1 FAXC CTC-575C13.4 RP11-20I20.1 RP11-360O19.5 RP1-179P9.3 PTTG3P POU1F1 XPOTP1 RP11-560B16.5 RP1-99E18.2 YWHAZP2 RP11-552O4.2 SALL3 GAPDHP24 RP5-837M10.1 RP11-455G16.1 RAB36
ATOH1 AC104057.1 CICP27 OSBPL9P2 AP000361.2 AC104131.1 NEUROD4 AKIRIN1P1 SOD2P1 UBE2V1P11 ZNF676 ADAM24P POU4F2 RALGAPA1P1 RP11-321E2.9 RP11-240E2.2 REXO1L6P RP1-136J15.5 CUL4AP1 MTND1P35 VN1R69P C2orf69P3 YPEL5P3 RP11-272P10.3 UNCX
